Organism: Homo sapiens
Source: DISEASES (Jensen lab), knowledge channel; confidence from 1 to 5

Genes annotated directly: confidence 2, AmyCo (6):
ACTB, ACTG1, KRT1, KRT14, KRT5, LGALS7

Term: multiple endocrine neoplasia type 2A
A multiple endocrine neoplasia characterized by medullary carcinoma of the thyroid, pheochromocytoma, hyperparathyroidism, and occasionally cutaneous lichen amyloidosis.
Identifier: DOID:0050430
Synonyms: FMTC AND UNCLASSIFIED; MEA 2A; MEA IIa; MEN 2a; MEN2a; MEN 2A syndrome
Parent terms: is a autosomal dominant disease; is a multiple endocrine neoplasia
